GO term: chitin catabolic process
Species: Drosophila melanogaster
Database: Gene Ontology annotations
Description: The chemical reactions and pathways resulting in the breakdown of chitin, a linear polysaccharide consisting of beta-(1->4)-linked N-acetyl-D-glucosamine residues.
Identifier: GO:0006032
Synonyms: beta-1,4-linked N-acetylglucosamine catabolic process; beta-1,4-linked N-acetylglucosamine catabolism; chitin breakdown; chitin catabolism; chitin degradation
Parent terms: is a aminoglycan catabolic process; is a chitin metabolic process; is a glucosamine-containing compound catabolic process
Aspect: biological process
Evidence codes: IBA biological aspect of ancestor; IDA direct assay; IEA electronic annotation; IMP mutant phenotype; ISS sequence or structural similarity; NAS non-traceable author statement; TAS traceable author statement

Genes annotated directly (11):
- Cht8 (Chitinase 8): involved in, IBA; IEA
- Cht9 (Chitinase 9): involved in, IDA PMID:18342251; IBA; IEA
- Cht5 (Chitinase 5): involved in, IDA PMID:18342251; IMP PMID:32770153; IBA; IEA
- Hexo1 (Hexosaminidase 1): involved in, TAS PMID:16339150; ISS
- Cht10 (Chitinase 10): involved in, IMP PMID:32129536; NAS PMID:9662472; IBA; IEA
- Cht11 (Chitinase 11): involved in, IBA; IEA
- Cht2 (Chitinase 2): involved in, IMP PMID:32770153; IBA; IEA
- Cht7 (Chitinase 7): involved in, IMP PMID:32770153; IBA; IEA
- Cht6 (Chitinase 6): involved in, IMP PMID:32770153; IBA; IEA
- Cht4 (Chitinase 4): involved in, IDA PMID:18342251; IBA; IEA
- Hexo2 (Hexosaminidase 2): involved in, TAS PMID:16339150

Genes annotated directly: involved in, IBA (6):
- Idgf4 (Imaginal disc growth factor 4)
- Idgf3 (Imaginal disc growth factor 3)
- Idgf5 (Imaginal disc growth factor 5)
- Idgf2 (Imaginal disc growth factor 2)
- Idgf1 (Imaginal disc growth factor 1)
- Idgf6 (Imaginal disc growth factor 6)

Shown not to apply (1):
- fdl (fused lobes): involved in, IDA PMID:16339150; IDA PMID:18303021
